Organism: Homo sapiens
Source: ChEA3 tissue library, heart
Content: genes co-expressed with the factor in samples of this tissue

Co-expressed genes (300):
ZNF124, PRR14L, REST, ZNF737, TCF20, NUP155, AGO1, ARID2, BRWD3, DENND11, WNK3, INTS2, TET1, ACVR2B, KIAA1958, POFUT3, ZNF280C, TOPBP1, SLX4IP, ZBTB34, LIFR, TNKS, WAPL, ZNF678, NUP50,
POU2F1, STRBP, PRKDC, MAGI3, RFX3, ZNF681, ZSCAN12, ZDBF2, RNF168, KDR, MCM8, MSL2, TLK2, FIRRM, UTP20, SELENOI, ZNF730, RAD54L2, TPM3P9, RNFT2, NUP153, H1-3, NIPBL, QSER1, ZNF708,
NDC1, RNF152, KIT, CSE1L, LRIG3, SMARCAD1, PDS5B, ZNF107, CCDC138, AHCTF1, RANBP2, ZNF608, SUV39H2, APAF1, DNA2, FNBP1L, SETD2, ZNF92, SKIL, SIN3A, ZNF543, ANAPC1, ZNF521, ZMYM4, ZNF43,
KDM6A, ZNF660, ZNF286A, NUP205, ZNF850, GSTCD, SMAD2, ZGRF1, POLA1, ZNF451, EXPH5, BNIP3P17, RP11-777F6.3, BRIP1, ZNF138, JADE3, DICER1, ZMYM1, CHD8, WDHD1, LRP6, POMK, CCNJ, GXYLT1, ZNF551,
ZNF614, ZNF254, HELLS, ZNF852, MSH2, CCDC77, CPSF3, USP51, WDR35, ZNF35, ESCO1, SMAD9, RAPGEF6, MIS18BP1, ZBTB33, FLVCR1, ARHGAP19, STXBP5L, MPHOSPH9, ERCC6L2, BTBD7, KIF15, EIF4B, CRKL, ZNF518B,
ZNF85, CSTF1, CKAP5, DDX18, HAUS6, SLC35B4, MSH6, DDX52, ZNF426, CNOT1, GPATCH2, BAG4, ZNF93, RP11-598P20.3, PPAT, ESCO2, RBM12, RBM27, FZD4, SENP5, ZNF236, CRNKL1, PTPN13, CDKAL1, ICE2,
ZNF644, ICE1, XRCC5, FUBP1, MEX3C, ZNF195, STIL, ZNF623, FANCD2, ZMYND8, FAM234B, ANGEL2, RBL1, TIAM2, TJP1, MID1, ZNF134, ATAD2B, GRIN2B, BAZ1B, VMA21, TMEM33, TBC1D31, RP11-255H23.2, LIN54,
FGD6, ZSCAN25, FANCB, ZSCAN16, PRRC2C, PURG, SPATA7, ZNF207, NUP160, CD2AP, DENND4C, VEZT, ZSCAN29, JMJD1C, NR6A1, RP11-420K14.6, FAM169A, ZBTB24, ZNF714, SP1, ZNF430, TTI1, PIK3C3, ZNF606, ZNF280B,
AMER1, C5, ADGRL2, IPO9, ATP6V0A2, PDZD8, USP6NL, MTF2, ADAM22, POLD3, CBX5, KIF18A, TOPORS, CCDC88C, ABHD17B, ANKRD17, CHEK1, GREB1L, BTBD3, FBXO5, DTL, TRIM71, ZNF28, PELI2, MBTD1,
MDN1, H3C12, FZD3, SMC3, GEMIN5, MAP3K4, ANKRD45, ZNF625, MRPL42, NHSL2, EBLN2, KIAA1143, SUDS3, PLCH1, PALS2, CPAP, CENPC, SMAD5, ZRANB3, DDHD1, PAXIP1, CHD6, MTPAP, ZNF627, ZFYVE9,
TRPM6, PUM1, E2F5, ZNF652, COL19A1, CEP162, CCDC150, UBR5, SMARCC1, RAD51AP1, CECR2, SAMD15, LMBR1, FBXO36, HACE1, MAPK8, SKA1, MIER3, AASDH, RP11-382A20.3, ZIK1, SCML2, SENP1, EPHA6, GMPS,
TMED8, PWWP2A, CEP350, ELMO1, KDM1A, CLVS2, CSNK2A2, ZFP82, SLC60A2, ZNF571, RNGTT, XRCC2, SEMA3E, MASTL, PPM1H, SRFBP1, RFWD3, TPR, CAPN13, HTT, MCM10, ZNF460, MIB1, ZFP62, KLHL15

Transcription factor: ZNF792 (zinc finger protein 792)
